Ro 19-4603
Homo sapiens, DSigDB

Evidence: PubChem bioassay activity

Targets (4):
- CYP1A2 (cytochrome P450 family 1 subfamily A member 2)
- CYP2C19 (cytochrome P450 family 2 subfamily C member 19): Potency 1.2589 uM
- ALDH1A1 (aldehyde dehydrogenase 1 family member A1): Potency 11.2202 uM
- CYP2C9 (cytochrome P450 family 2 subfamily C member 9): Potency 5.0119 uM
